Organism: Bos taurus
Source: Gene Ontology annotations
Aspect: molecular function
Evidence codes: IEA electronic annotation

Genes annotated directly (1):
- IL11 (interleukin 11): enables, IEA

GO term: interleukin-11 receptor binding
Binding to an interleukin-11 receptor.
Identifier: GO:0005142
Parent terms: is a cytokine receptor binding; is a growth factor receptor binding
